BIOCARTA_CACAM_PATHWAY
Homo sapiens, MSigDB 2026.2.Hs, BioCarta pathways

Ca++/ Calmodulin-dependent Protein Kinase Activation. The calcium/calmodulin-dependent kinases (CaMKs) are involved in a large number of cellular responses induced by hormones, neurotransmitters and other signalling. Elevation of calcium functions as a major second messenger, where the intracellular concentration of calcium can be maintained at extremely low levels and susequently increased following specific calcium-mobilizing stimuli. There are many buffers to the calcium fluxuations including membrane pumps and calcium-binding proteins that create discrete spatial control of its effectors and their targets. The current family of multifunctional calcium/calmodulin (CaM)-dependent protein kinases (CaMKs) consists of CaMKI, CaMKII and CaMKIV. These kinases translate and co-ordinate the calcium fluxuations into the appropriate cellular responses via phosphorylation. These kinases are partially regulated by the intracellular calcium receptor calmodulin (CaM), have common as well as unique features in their structure, regulation and activation. CaMKII, CaMKI and CaMKIV, have an autoregulatory domain that restricts or inhibits enzymic activity in the absence of calcium/CaM. Calcium/CaM binding alone produces maximal activity of CaMKII, whereas CaMKI and CaMKIV have an activation loop that requires phosphorylation of a threonine residue by CaMK kinase (CaMKK) for maximal activity. Two genes (alpha and beta) for CaMKK, which is also regulated by CaM, have been identified. The highest expression of these isoforms occurs in the brain but the activity of the CaMKs has been identified in most cell types. CaMKIV has a post-calmodulin autophosphorylation step that is not observed in CaMKI. The CaMKII multimer can autophosphorylate either the autoregulatory domain or the CaM-binding domain, producing diverse effects in its regulation and sensitivity to Calcium/CaM. Autophosphorylation of CaMKII can produce Calcium/CaM- independent activity (autonomous activity), without affecting its maximal Calcium/CaM-stimulated activity. The CaMKII autophosphorylation involves a kinase cascade of sorts, with each subunit of the multimeric enzyme acting as both kinase and kinase kinase. Autophosphorylation establishes a 1000-fold increase in the affinity for its activator Calcium/CaM (also known as CaM trapping); however, autophosphorylation within the CaM-binding domain following CaM dissociation of activated/autophosphorylated enzyme restricts or prevents CaM from rebinding (CaM capping). The mechanisms and consequences of autophosphorylation are central to the CaMKII enzyme's complex regulatory behavior enabling it to become differentially activated at different frequencies and levels of calcium spikes. The target proteins for the CaMKs are very similar. An example target of the CaMKs is the transcriptional activating protein CREB. The phosphorylation states of CREB after CaMK phosphorlyation differ by the additional phosphorylation of CREB at serine 142 that functions as an additional inhibitory site. This difference appears to be the result of adjacent amino acids.

Members (9):
CALM1 CALM2 CALM3 CAMK1 CAMK1G CAMK4 CAMKK1 CAMKK2 CREB1
